Structure: ABarapppp
Species: Caenorhabditis elegans
Database: WormBase anatomy annotations
Description: embryonic cell
Identifier: WBbt:0006564
Parent terms: is a embryonic cell

Genes expressed here (4):
- hlh-2 (Helix-loop-helix protein hlh-2): WBPaper00002826
- egl-18 (Putative transcription factor egl-18): WBPaper00004833
- hcp-3 (Histone H3-like centromeric protein hcp-3): uncertain, WBPaper00005281
- elt-6 (Transcription factor elt-6): WBPaper00004833

Genes expressed here: WBPaper00040986 (17):
- ceh-43 (Homeobox domain-containing protein;Homeobox protein ceh-43)
- sup-37 (C2H2-type domain-containing protein)
- lsy-27 (Zinc finger protein lsy-27)
- eef-1A.1 (Elongation factor 1-alpha)
- fkh-4 (Forkhead box protein fkh-4)
- die-1 (C2H2-type domain-containing protein)
- ceh-21 (Homeobox protein ceh-21)
- dhhc-10 (Palmitoyltransferase)
- lin-26 (Transcription factor lin-26)
- egl-27 (Egg-laying defective protein 27;GATA-type domain-containing protein)
- dpl-1 (Transcription factor dpl-1)
- sdz-38 (C2H2-type domain-containing protein)
- moe-3 (CCCH-type zinc finger protein moe-3)
- B0310.2 (C2H2-type domain-containing protein;Putative zinc finger protein B0310.2)
- myrf-2 (Myelin regulatory factor homolog 2, N-terminal)
- cep-1 (Transcription factor cep-1)
- pbrm-1 (Bromo domain-containing protein;HMG box domain-containing protein)
